amyotrophic lateral sclerosis type 5
Mus musculus, Alliance of Genome Resources disease annotations

An amyotrophic lateral sclerosis that has material basis in mutation in the SPG11 gene on chromosome 15q21.

Identifier: DOID:0060197
Synonyms: ALS5; amyotrophic lateral sclerosis 5; juvenile amyotrophic lateral sclerosis 5
Parent terms: is a Juvenile Amyotrophic Lateral Sclerosis
Evidence codes: IEA electronic annotation

Associated genes (1):
- Spg11 (SPG11, spatacsin vesicle trafficking associated): implicated via orthology, IEA based on SPG11 (Hsa)
